Gene list: Balantidiasis
Species: Homo sapiens
Database: Enrichr library Rare Diseases AutoRIF ARCHS4 Predictions
Set type: genes associated with a disease
Resource: https://amp.pharm.mssm.edu/geneshot/

Genes (200):
ADAM8, ADCY7, ADGRE5, AGXT, AKNA, ALB, AMBP, ANXA11, AOAH, APBB1IP, APOA5, APOC1, APOC2, APOC4-APOC2, APOH, ARAP1, ARG1, ARHGAP25, ARHGAP27, ARHGAP30, ARHGAP4, ARHGAP45, ARHGAP9, ARHGEF1, ARPC1B,
ARRB2, ASGR2, ATG16L2, BTN3A1, C1RL, C2, C4A, CAPZB, CASP4, CD3E, CD53, CDC42SE1, CHST15, CORO1A, COTL1, CPB2, CPPED1, CSK, CTDSP1, CYP2D6, CYP4F3, CYTH1, CYTH4, DBNL, DEF6,
DENND1C, DENND3, DOCK2, DOCK8, DPEP2, DPYS, EFHD2, EHBP1L1, ELF4, F2, F5, F7, FERMT3, FGD3, FGL1, FMNL1, FTCD, FURIN, FYB1, GIMAP5, GJB1, GLYCTK, GMIP, GNAI2, GPSM3,
GRK2, GRK6, GSTK1, HCK, HCLS1, HGD, HLA-A, HLA-B, HLA-C, HLA-E, HPR, ICAM3, IGF2R, IKZF1, IL16, IL17RA, IL6R, ITGAL, ITGAX, ITIH1, ITIH3, ITIH4, KLF13, KNG1, LAPTM5,
LCP1, LITAF, LSP1, MAP3K3, MAT1A, MGAT1, MST1, MYH9, MYO1F, MYO9B, NADK, NBEAL2, NCF2, NCKAP1L, NCOA4, NLRC5, OAZ1, ORM1, ORM2, PAH, PIK3CD, PLCB2, PLG, PPM1M, PPP1R18,
PPP1R9B, PROC, PRODH2, PSD4, PSTPIP1, PTPN6, PTPRC, R3HDM4, RAB43, RAC2, RASA3, RASAL3, RASSF5, RGS14, RHOG, RIN3, RIPOR2, RNF149, RNF166, RP4-608O15.3, RP5-966M1.6, RPS6KA1, RXRA, SASH3, SELPLG,
SERPINA1, SERPINA4, SERPINC1, SERPINF2, SH3BP1, SHKBP1, SIPA1, SLC22A7, SLC38A3, SLCO2B1, SMAP2, SORL1, SSH2, STARD5, STAT5B, STAT6, STIM1, STXBP2, SUN2, TAGLN2, TAP1, TBC1D10C, TBC1D2B, TCIRG1, TGFB1,
TGFBR2, TGOLN2, THEMIS2, TLN1, TLR1, TMBIM1, TMC6, TMEM140, TMEM71, TNFRSF14, TNFRSF1A, TRIR, TWF2, TYK2, UBA7, UNC13D, VASP, VSIR, VTN, WAS, WDR81, WIPF1, XPO6, ZAP70, ZDHHC18
